normal protein degradation during mitotic S phase
Schizosaccharomyces pombe, PomBase single-locus phenotype annotations

A cellular process phenotype observed in the vegetative growth phase of the life cycle in which protein degradation is normal (i.e. indistinguishable from wild type) during S phase of the mitotic cell cycle. Protein degradation, also known as protein catabolism, is any metabolic process that results in the destruction of the native, active configuration of a protein, with or without the hydrolysis of peptide bonds.

Identifier: FYPO:0005195
Synonyms: normal protein breakdown during mitotic S phase; normal protein catabolic process during mitotic S phase; normal protein catabolism during mitotic S phase; normal protein degradation during mitotic S phase during vegetative growth
Parent terms: is a normal protein degradation

Genes whose perturbation gives this phenotype (3):
- cdc17 (ATP-dependent DNA replication ligase Cdc17): cdc17-M75 (amino_acid_mutation, Not assayed or wild type, Western blot assay) PMID:21493688
- cdc20 (DNA polymerase epsilon catalytic subunit Cdc20): cdc20-pol2ts (unknown, Not assayed or wild type, Western blot assay) PMID:21493688
- cdt1 (DNA replication licensing factor Cdt1): cdt1-PIP28delta (amino_acid_deletion_and_mutation, Not assayed or wild type, Western blot assay) PMID:21493688; cdt1-PIP28A+4 (amino_acid_mutation, Not assayed or wild type, Western blot assay) PMID:21493688; cdt1-PIP28A5 (amino_acid_mutation, Not assayed or wild type, Western blot assay) PMID:21493688; 4 more
